DISEASES Text-mining Gene-Disease Association Evidence Scores
Organism: Homo sapiens
Source: Harmonizome
gene-disease co-occurrence scores from text-mining biomedical abstracts

PDZD11, HTRA3 (purulent acute otitis media; A suppurative otitis media with sudden onset and a short course. (Human Disease Ontology, DOID_10435))
MAML2 (thymus mucoepidermoid carcinoma)
PHKA1, PYGB, PYGL, PYGM (glycogen storage disease viii)
KCNQ2, KCNQ3, PRRT2, STX1A, SCN2A, CRH (benign familial neonatal epilepsy)
CHGA, SYP, ENO2, GRP, B3GAT1 (urinary bladder small cell neuroendocrine carcinoma)
KLK3, ACP3, GSR, HLA-A, SMUG1 (prostate squamous cell carcinoma)
MB (granular cell leiomyosarcoma)
PIDD1, TYR, CCND1 (malignant iris melanoma)
SMN2 (intermediate spinal muscular atrophy; OMIM mapping confirmed by DO. [SN]. (Human Disease Ontology, DOID_0050530))
FHIT (hereditary conventional renal cell carcinoma)
MGP (acute apical periodontitis)
CD9, SLC2A1 (hemangioma of spleen)
HSF4, SYP, ENO2, CHGA (cauda equina neoplasm)
CD79A (selective iga deficiency disease; A selective immunoglobulin deficiency disease that is the result of a deficiency of immunoglobulin A (IgA), an antibody that protects against infections of the mucous membranes lining the mouth, airways, and digestive tract. (Human Disease Ontology, DOID_11701))
FLCN, FH, MET (familial renal oncocytoma)
PRTN3 (acute transudative otitis media; A non-suppurative otitis media and eustachian tube disorder with a sudden onset and a short course. (Human Disease Ontology, DOID_3697))
MARK3, CDKN2A (brain stem astrocytic neoplasm)
B4GALNT2 (diffuse interstitial keratitis)
DSPP, FBN2, PDLIM7, FBN1, HMGCR, SPP1 (dental pulp calcification)
NR5A1, CYP11B1, CYP21A2, POMC, CYP11B2, GNRH1 (adrenal rest tumor)
SLC25A16, NF1, SAA1 (subclavian artery aneurysm)
EIF2B5, ASRGL1, PROS1, F5, F3 (partial motor epilepsy)
PRKAR1A (central nervous system origin vertigo)
KRT8, FUT4, KRT20, CD34 (mucinous tubular and spindle renal cell carcinoma)
CTNNA1, FHIT, ABCG2, INSR, CD44, EGFR (nonpapillary renal cell carcinoma; OMIM mapping confirmed by DO. [SN]. (Human Disease Ontology, DOID_0050387))
CD5, FOXP3, TG (lymphoepithelioma-like thymic carcinoma)
AFP, GPC3, SOX2, HLA-C, FTL, FTH1 (ovarian embryonal carcinoma; An embryonal carcinoma that is located_in the ovary. (Human Disease Ontology, DOID_5681))
PRTN3 (acute serous otitis media; A acute transudative otitis media with thin, watery and sterile effusion. (Human Disease Ontology, DOID_11557))
HES5, TNFRSF14, PGRMC1, NPHS2, PRRC2A (discrete subaortic stenosis)
CD34 (benign fibrous mesothelioma)
